tRNA binding
Rattus norvegicus, Gene Ontology annotations

Binding to a transfer RNA.

Identifier: GO:0000049
Parent terms: is a RNA binding
Child terms with annotated genes: methionyl-initiator methionine tRNA binding (1)
Aspect: molecular function
Evidence codes: IBA biological aspect of ancestor; IDA direct assay; IEA electronic annotation; IPI physical interaction; ISO sequence orthology; ISS sequence or structural similarity

Genes annotated directly (20):
- Tyw5 (tRNA-yW synthesizing protein 5): enables, IBA; IEA; ISO
- Rps10 (ribosomal protein S10): enables, IDA PMID:6873282
- Kars1 (lysyl-tRNA synthetase 1): enables, IDA PMID:7082655; IDA PMID:7372681; IBA
- Eif2s3y (eukaryotic translation initiation factor 2, subunit 3, structural gene Y-linked): contributes to, IBA | enables, IEA
- Trnau1ap (tRNA selenocysteine 1 associated protein 1): enables, IDA PMID:10606267; IBA
- Adat3 (adenosine deaminase, tRNA-specific 3): enables, ISS
- Fars2 (phenylalanyl-tRNA synthetase 2, mitochondrial): enables, IEA; ISS; ISO
- Slfn9 (schlafen family member 9): enables, IBA; ISO
- Trmt10a (tRNA methyltransferase 10A): enables, ISS; IBA; ISO
- Eif2s3 (eukaryotic translation initiation factor 2 subunit gamma): contributes to, IBA | enables, IEA
- Dalrd3 (DALR anticodon binding domain containing 3): enables, ISS; IBA; IEA; ISO
- Gtpbp1 (GTP binding protein 1): enables, ISS; IEA; ISO
- Elp5 (elongator acetyltransferase complex subunit 5): contributes to, IBA
- Trmt10c (tRNA methyltransferase 10C, mitochondrial RNase P subunit): enables, ISS; IBA; IEA; ISO
- Rars1 (arginyl-tRNA synthetase 1): enables, IDA PMID:7082655
- Ctu1 (cytosolic thiouridylase subunit 1): enables, IEA; ISS; IBA
- Pstk (phosphoseryl-tRNA kinase): enables, IBA; IEA; ISO
- Rpl6 (ribosomal protein L6): enables, IDA PMID:7118887
- Aars1 (alanyl-tRNA synthetase 1): enables, IPI with tRNA(Ala) PMID:2040280
- Ptcd1 (pentatricopeptide repeat domain 1): enables, ISS; IBA; IEA

Genes annotated directly: enables, ISO (10):
Yars2 Alkbh8 Ssbl1 Slfn2 Eef1a1 Eif5b Ssb Xpo5 Trnt1 Mtrfr

Genes annotated directly: enables, IEA (11):
Syce2 Yars1 Iars2 Trmt1 Ears2l1 Farsa Ctu2 Iars1 Gga2 Mettl1 Dus2

Genes annotated directly: enables, IBA (8):
- AABR07064719.2
- Elp1 (elongator acetyltransferase complex subunit 1)
- LOC100911093 (CCA tRNA nucleotidyltransferase 1, mitochondrial-like)
- Sars1 (seryl-tRNA synthetase 1)
- Sars2 (seryl-tRNA synthetase 2, mitochondrial)
- Trmt10b (tRNA methyltransferase 10B)
- Trmt9b (tRNA methyltransferase 9B (putative))
- Yrdc (yrdC N(6)-threonylcarbamoyltransferase domain containing)

Genes annotated directly: enables, IEA; ISO (13):
- Aimp1 (aminoacyl tRNA synthetase complex-interacting multifunctional protein 1)
- Alkbh1 (alkB homolog 1, histone H2A dioxygenase)
- Cars1 (cysteinyl-tRNA synthetase 1)
- Eefsec (eukaryotic elongation factor, selenocysteine-tRNA-specific)
- Eif2a (eukaryotic translation initiation factor 2A)
- Gtsf1 (gametocyte specific factor 1)
- Mrps27 (mitochondrial ribosomal protein S27)
- Mtres1 (mitochondrial transcription rescue factor 1)
- Nsun6 (NOP2/Sun RNA methyltransferase 6)
- Rpusd4 (RNA pseudouridine synthase D4)
- Sepsecs (Sep (O-phosphoserine) tRNA:Sec (selenocysteine) tRNA synthase)
- Tert (telomerase reverse transcriptase)
- Xpot (exportin for tRNA)

Genes annotated directly: enables, ISS; ISO (5):
- Eif2ak4 (eukaryotic translation initiation factor 2 alpha kinase 4)
- Hsd17b10 (hydroxysteroid (17-beta) dehydrogenase 10)
- Ighmbp2 (immunoglobulin mu DNA binding protein 2)
- Pus1 (pseudouridine synthase 1)
- Wdr6 (WD repeat domain 6)
